Organism: Homo sapiens
Source: miEAA, miRWalk Pathways mature

microRNAs (36):
hsa-miR-20a-5p, hsa-miR-215-5p, hsa-miR-9-5p, hsa-miR-126-5p, hsa-miR-15b-5p, hsa-miR-16-5p, hsa-miR-18a-5p, hsa-miR-19b-3p, hsa-miR-106a-5p, hsa-miR-10b-5p, hsa-miR-193b-3p, hsa-miR-92a-3p, hsa-miR-484, hsa-miR-1301-3p, hsa-miR-124-3p, hsa-miR-125b-5p, hsa-miR-615-3p, hsa-miR-93-5p, hsa-miR-132-3p, hsa-miR-339-5p, hsa-let-7b-5p, hsa-miR-21-5p, hsa-miR-98-5p, hsa-miR-26b-5p, hsa-miR-122-5p,
hsa-miR-17-5p, hsa-miR-766-3p, hsa-miR-1-3p, hsa-miR-1296-5p, hsa-miR-1226-3p, hsa-miR-375-3p, hsa-miR-671-5p, hsa-miR-192-5p, hsa-miR-671-3p, hsa-miR-335-5p, hsa-miR-186-5p

microRNA set: hsa00532 Chondroitin sulfate biosynthesis
